Gene list: adrenergic receptor binding
Species: Homo sapiens
Database: Harmonizome dataset GO Molecular Function Annotations 2023
Description: Interacting selectively and non-covalently with an adrenergic receptor. (Gene Ontology, GO_0031690)
Link: http://amigo.geneontology.org/amigo/term/GO:0031690
Set type: molecular function
Association: gene-molecular function associations from curated gene annotations
Measurement: association by literature curation

Genes (16):
- ADRA2A (adrenoceptor alpha 2A)
- ADRA2C (adrenoceptor alpha 2C)
- ADRB1 (adrenoceptor beta 1)
- AKAP5 (A-kinase anchoring protein 5)
- APLP1 (amyloid beta precursor like protein 1)
- ARRDC3 (arrestin domain containing 3)
- C1QBP (complement C1q binding protein)
- DLG4 (discs large MAGUK scaffold protein 4)
- GNAS (GNAS complex locus)
- GRK2 (G protein-coupled receptor kinase 2)
- MAGI2 (membrane associated guanylate kinase, WW and PDZ domain containing 2)
- NEDD4 (NEDD4 E3 ubiquitin protein ligase)
- NHERF1 (NHERF family PDZ scaffold protein 1)
- PDE4D (phosphodiesterase 4D)
- RAPGEF2 (Rap guanine nucleotide exchange factor 2)
- UCHL1 (ubiquitin C-terminal hydrolase L1)
